Organism: Homo sapiens
Source: miEAA, miRTarBase mature

microRNAs (207):
hsa-miR-4725-3p, hsa-miR-4675, hsa-miR-4296, hsa-miR-548ac, hsa-miR-5100, hsa-miR-3186-3p, hsa-miR-653-3p, hsa-miR-4282, hsa-miR-627-3p, hsa-miR-196a-5p, hsa-miR-4492, hsa-miR-548ay-3p, hsa-miR-3678-3p, hsa-miR-6853-5p, hsa-miR-6781-5p, hsa-miR-6722-3p, hsa-miR-372-5p, hsa-miR-125a-3p, hsa-miR-548d-3p, hsa-miR-433-5p, hsa-miR-4467, hsa-miR-3973, hsa-miR-1301-5p, hsa-miR-646, hsa-miR-4489,
hsa-miR-3138, hsa-miR-4271, hsa-miR-548aj-3p, hsa-miR-1227-5p, hsa-miR-2110, hsa-miR-616-5p, hsa-miR-1205, hsa-miR-655-3p, hsa-miR-503-5p, hsa-miR-93-5p, hsa-miR-1587, hsa-miR-4747-5p, hsa-miR-7112-5p, hsa-miR-4752, hsa-miR-34a-5p, hsa-miR-4741, hsa-miR-4537, hsa-miR-6505-5p, hsa-miR-943, hsa-miR-6838-5p, hsa-miR-548ao-3p, hsa-miR-371a-5p, hsa-miR-106b-5p, hsa-miR-6780b-5p, hsa-miR-6814-3p,
hsa-miR-6820-5p, hsa-miR-6816-5p, hsa-miR-548aq-3p, hsa-miR-4524a-5p, hsa-miR-3154, hsa-miR-6793-5p, hsa-miR-4425, hsa-miR-548bb-3p, hsa-miR-520h, hsa-let-7b-5p, hsa-miR-4255, hsa-miR-7111-3p, hsa-miR-3151-5p, hsa-miR-3942-3p, hsa-miR-20a-5p, hsa-miR-342-5p, hsa-miR-181b-2-3p, hsa-miR-6516-5p, hsa-miR-221-3p, hsa-miR-520g-3p, hsa-miR-548l, hsa-miR-548j-3p, hsa-miR-92a-3p, hsa-miR-128-2-5p, hsa-miR-149-5p,
hsa-miR-3620-5p, hsa-miR-450b-5p, hsa-miR-548at-3p, hsa-miR-7151-3p, hsa-miR-524-3p, hsa-miR-7515, hsa-miR-23a-5p, hsa-miR-5002-5p, hsa-miR-127-3p, hsa-miR-663a, hsa-miR-588, hsa-miR-25-5p, hsa-miR-155-5p, hsa-miR-4462, hsa-miR-181b-3p, hsa-miR-548n, hsa-miR-2467-3p, hsa-miR-128-1-5p, hsa-miR-1908-5p, hsa-miR-195-5p, hsa-miR-203b-3p, hsa-miR-369-3p, hsa-miR-424-5p, hsa-miR-9500, hsa-miR-4676-3p,
hsa-miR-455-3p, hsa-miR-5001-5p, hsa-miR-4671-5p, hsa-miR-4420, hsa-miR-15a-5p, hsa-miR-711, hsa-miR-558, hsa-miR-5701, hsa-miR-4498, hsa-miR-6769b-3p, hsa-miR-4439, hsa-miR-4277, hsa-miR-3147, hsa-miR-892c-3p, hsa-miR-548am-3p, hsa-miR-3119, hsa-miR-4701-5p, hsa-miR-548ah-3p, hsa-miR-140-3p, hsa-miR-1909-3p, hsa-miR-20b-5p, hsa-miR-15b-5p, hsa-miR-6132, hsa-miR-548s, hsa-miR-4708-3p,
hsa-miR-8089, hsa-miR-4311, hsa-miR-4700-5p, hsa-miR-4723-3p, hsa-miR-3689d, hsa-miR-5002-3p, hsa-miR-1245b-3p, hsa-miR-4800-5p, hsa-miR-584-3p, hsa-miR-6829-5p, hsa-miR-552-3p, hsa-miR-548x-3p, hsa-miR-452-5p, hsa-miR-194-3p, hsa-miR-6499-3p, hsa-miR-4322, hsa-miR-519d-3p, hsa-miR-744-5p, hsa-miR-4656, hsa-miR-3187-3p, hsa-miR-16-5p, hsa-miR-525-3p, hsa-miR-17-5p, hsa-miR-340-5p, hsa-miR-4664-5p,
hsa-miR-557, hsa-miR-4699-3p, hsa-miR-92b-3p, hsa-miR-507, hsa-miR-6760-3p, hsa-miR-564, hsa-miR-651-3p, hsa-miR-4260, hsa-miR-374c-5p, hsa-miR-486-3p, hsa-miR-374b-3p, hsa-miR-6847-5p, hsa-miR-4283, hsa-miR-548z, hsa-miR-373-5p, hsa-miR-762, hsa-miR-3136-5p, hsa-miR-7158-3p, hsa-miR-6796-3p, hsa-miR-548h-3p, hsa-miR-4435, hsa-miR-6787-5p, hsa-miR-4524b-5p, hsa-miR-99a-5p, hsa-miR-185-3p,
hsa-miR-371b-5p, hsa-miR-6770-5p, hsa-miR-449a, hsa-miR-374a-5p, hsa-miR-5196-5p, hsa-miR-3180, hsa-miR-6507-3p, hsa-miR-3196, hsa-miR-4667-5p, hsa-miR-3670, hsa-miR-449b-5p, hsa-miR-6851-5p, hsa-miR-590-3p, hsa-miR-6502-5p, hsa-miR-936, hsa-miR-4767, hsa-miR-3180-3p, hsa-miR-3183, hsa-miR-6833-5p, hsa-miR-548ae-3p, hsa-miR-484, hsa-miR-6836-5p, hsa-miR-6872-5p, hsa-miR-4480, hsa-miR-6134,
hsa-miR-3148, hsa-miR-4693-3p, hsa-miR-3680-3p, hsa-miR-34c-5p, hsa-miR-497-5p, hsa-miR-4265, hsa-miR-23b-5p

microRNA set: SKI
